Organism: Homo sapiens
Source: miEAA, miRTarBase mature

microRNAs (34):
hsa-miR-1224-3p, hsa-miR-1245b-3p, hsa-miR-155-5p, hsa-miR-16-5p, hsa-miR-1976, hsa-miR-30a-3p, hsa-miR-30d-3p, hsa-miR-30e-3p, hsa-miR-3127-5p, hsa-miR-329-5p, hsa-miR-370-3p, hsa-miR-382-3p, hsa-miR-412-3p, hsa-miR-4268, hsa-miR-4293, hsa-miR-4448, hsa-miR-4494, hsa-miR-499b-5p, hsa-miR-5088-3p, hsa-miR-515-5p, hsa-miR-519e-5p, hsa-miR-5683, hsa-miR-6740-3p, hsa-miR-6754-3p, hsa-miR-6757-5p,
hsa-miR-6771-3p, hsa-miR-6772-3p, hsa-miR-6783-5p, hsa-miR-6798-5p, hsa-miR-6802-3p, hsa-miR-6837-3p, hsa-miR-6849-3p, hsa-miR-6893-3p, hsa-miR-892c-5p

microRNA set: LY6K
